Disease: non-syndromic X-linked intellectual disability 72
Species: Homo sapiens
Database: Rat Genome Database disease ontology annotations
Description: A non-syndromic X-linked intellectual disability that has material basis in hemizygous mutation in the RAB39B gene on chromosome Xq28.
Identifier: DOID:0112059
Synonyms: INTELLECTUAL DISABILITY, X-LINKED 72; MRX72; XLID72; X-linked intellectual developmental disorder 72; X-linked mental retardation 72
Parent terms: is a non-syndromic X-linked intellectual disability; is a X-linked recessive disease
Evidence codes: EXP inferred from experiment; IAGP association of genotype and phenotype; ISS sequence or structural similarity

Genes annotated directly (1):
- RAB39B (RAB39B, member RAS oncogene family): EXP from CTD; IAGP from ClinVar; IAGP from OMIM; 5 more
